Culter sp. TP-2004: curated Gene Ontology annotations
Source: UniProt-GOA
Evidence codes: ISS sequence or structural similarity

negative regulation of apoptotic process (biological process, GO:0043066)
- Q4VW81 (Leptin): involved in, ISS

positive regulation of estradiol secretion (biological process, GO:2000866)
- Q4VW81: involved in, ISS

positive regulation of female gonad development (biological process, GO:2000196)
- Q4VW81: involved in, ISS

positive regulation of luteinizing hormone secretion (biological process, GO:0033686)
- Q4VW81: involved in, ISS

positive regulation of progesterone secretion (biological process, GO:2000872)
- Q4VW81: involved in, ISS
